GO term: inorganic diphosphate transport
Species: Canis lupus familiaris
Database: Gene Ontology annotations
Description: The directed movement of inorganic diphosphate into, out of or within a cell, or between cells, by means of some agent such as a transporter or pore.
Identifier: GO:0030505
Synonyms: inorganic pyrophosphate transport
Parent terms: is a inorganic anion transport
Aspect: biological process
Evidence codes: IBA biological aspect of ancestor; IEA electronic annotation

Genes annotated directly (1):
- ENPP1 (ectonucleotide pyrophosphatase/phosphodiesterase 1): involved in, IBA; IEA
